Organism: Mus musculus
Source: miEAA, miRWalk GO mature

microRNAs (3):
mmu-miR-15a-5p, mmu-miR-19b-3p, mmu-miR-362-5p

microRNA set: GO0004994 somatostatin receptor activity
